tyrosyl-tRNA aminoacylation
Macaca mulatta, Gene Ontology annotations

The process of coupling tyrosine to tyrosyl-tRNA, catalyzed by tyrosyl-tRNA synthetase. The tyrosyl-tRNA synthetase is a class-I synthetase. The activated amino acid is transferred to the 2'-OH group of a tyrosine-accetping tRNA. The 2'-O-aminoacyl-tRNA will ultimately migrate to the 3' position via transesterification.

Identifier: GO:0006437
Parent terms: is a tRNA aminoacylation for protein translation
Child terms with annotated genes: mitochondrial tyrosyl-tRNA aminoacylation (1)
Aspect: biological process
Evidence codes: IEA electronic annotation

Genes annotated directly (1):
- YARS1 (tyrosyl-tRNA synthetase 1): involved in, IEA

Further genes annotated to more specific terms (1):
YARS2
